Organism: Homo sapiens
Source: Harmonizome dataset NURSA Protein Complexes
Set type: protein complex
Association: protein-protein complex associations by identification of protein in complex recovered using IP-MS
Measurement: protein complex by immuno-precipitation followed by mass spectrometry

Genes (33):
AHNAK, C4orf17, DCD, EEF1G, HSPA1B, HSPA2, HSPA6, JAKMIP2, MYH9, NOLC1, NPM1, NUCLEOLIN, PRKDC, PYGM, RPL14, RPL7, RPL8, RPS3, SEMA4G, TOP2A, TOP2B, TRARG1, TUBA1C, TUBA3E, TUBB,
TUBB2A, TUBB4B, TUBB6, UBA6, UBQLN1, USH2A, ZEB2, ZNF625

Gene list: BL444 (NRIP1)
